microRNA set: pancreatic A cell differentiation (GO:0003310)
Species: Homo sapiens
Database: miEAA, GO Annotations indirect mature

microRNAs (2):
hsa-let-7c-5p, hsa-miR-30c-5p
